# regulation of ryanodine-sensitive calcium-release channel activity

Organism: Bos taurus
Source: Gene Ontology annotations
Aspect: biological process
Evidence codes: ISA sequence alignment

Any process that modulates the activity of a ryanodine-sensitive calcium-release channel. The ryanodine-sensitive calcium-release channel catalyzes the transmembrane transfer of a calcium ion by a channel that opens when a ryanodine class ligand has been bound by the channel complex or one of its constituent parts.

Genes annotated directly (2):
- FKBP1A (FKBP prolyl isomerase 1A): involved in, ISA PMID:11341768
- FKBP1B (FKBP prolyl isomerase 1B): involved in, ISA PMID:12508222

Shown not to apply (1):
- FKBP1B : involved in, ISA PMID:12508222

Identifier: GO:0060314
Parent terms: is a regulation of transmembrane transporter activity; is a regulation of release of sequestered calcium ion into cytosol
Child terms with annotated genes: negative regulation of ryanodine-sensitive calcium-release channel activity (2)
